Organism: Homo sapiens
Source: Gene Ontology annotations
Aspect: biological process
Evidence codes: IBA biological aspect of ancestor; IEA electronic annotation; ISS sequence or structural similarity; TAS traceable author statement

Genes annotated directly (8):
- CHRD (chordin): involved in, IEA
- HOXB1 (homeobox B1): involved in, TAS PMID:10052460
- LFNG (LFNG O-fucosylpeptide 3-beta-N-acetylglucosaminyltransferase): involved in, IEA
- MFNG (MFNG O-fucosylpeptide 3-beta-N-acetylglucosaminyltransferase): involved in, TAS PMID:9207795; IEA
- MID1 (midline 1): involved in, TAS PMID:9354791
- RFNG (RFNG O-fucosylpeptide 3-beta-N-acetylglucosaminyltransferase): involved in, IEA
- SHH (sonic hedgehog signaling molecule): involved in, ISS; IEA
- ZIC1 (Zic family zinc finger 1): involved in, ISS; IEA

Genes annotated directly: involved in, ISS (6):
- FOXJ1 (forkhead box J1)
- GLI2 (GLI family zinc finger 2)
- LHX1 (LIM homeobox 1)
- SHROOM3 (shroom family member 3)
- SIX1 (SIX homeobox 1)
- TBX1 (T-box transcription factor 1)

Genes annotated directly: involved in, IBA (9):
APC, CRAMP1, SMO, TBX5, APC2, OSR2, OSR1, ACVR2B, ACVR2A

Further genes annotated to more specific terms (244):
HOXD4, HOXA11, GATA4, IRX2, TAF10, SIX3, FBXL15, HES3, TBX18, RELN, TGFBR1, NPHP3, FOXD1, PIERCE2, PTCH1, CNOT3, HOXA4, MTF2, PAX8, FGFR2, HOXB7, BICC1, DDIT3, NTF4, OOEP,
ODAD2, FOXA2, TBX2, DVL2, CFC1, WNT8A, CFAP53, BBS4, SOX18, LRP2, HOXB3, CER1, MEIS3P2, NRP2, HOXA3, IRX1, CDX4, CRB2, NEUROG1, HAND1, NDRG4, DLL1, SMAD5, HES7, IFT122,
NKX3-1, DNAH5, AXIN2, ODAD3, ERBB4, TDRD5, FOXN4, HEY2, GREM1, TCAP, HOXD9, CYP26B1, RFX3, CFC1B, WLS, CIROP, ISL1, PLD6, DSCAML1, MEF2C, CCDC39, BMPR1A, FOXC1, STC1, WNT7A,
ATP6AP2, AIDA, MESP1, BBS5, BHLHE41, HOXA7, WNT11, HELT, CFAP52, DCANP1, APLNR, CFAP45, WNT8B, OTX2, ODAD4, DNAAF4, TBXT, RIPPLY3, ENG, MMP21, MEIS3P1, HEY1, DAND5, BHLHE40, BMPR1B,
CITED2, HES2, STIL, IRX3, FZD5, KIF3B, DOP1B, OFD1, BMPR2, BMP1, KDM2B, SMAD1, HES6, HOXB5, NOTCH1, PKD1L1, DSP, PKD2, SFRP1, FOLR1, C1QA, NOMO3, PAX2, DNAAF1, MEGF8,
TIFAB, RIPPLY2, VANGL2, TDRKH, WNT1, SETDB2, MEIS1, LEFTY1, TDRD1, GREM2, HES5, HOXD11, IRX4, SOX17, SRF, DNAI1, BCOR, HOXC5, BASP1, CIROZ, IHH, DNAH11, KRIT1, CAPRIN2, HOXB9,
CELSR2, WNT2B, DNAAF11, DLL4, BMP2, ZIC3, SEMA3F, TGFBR2, HOXC6, HOXA6, FOXB1, HOXB4, WNT7B, ENKUR, DNAI2, SSBP3, C3, MESP2, HHEX, ACVR1, MEIS3, DAW1, NOTCH2, CRIPTO, HOXA5,
ASB2, TASOR, TLL1, CYP26C1, PRICKLE1, CRIPTO3, CDX2, CDX1, HOXC9, TIGD5, HOXA9, PIERCE1, HES4, BMI1, PCSK5, DVL1, GALNT11, ARL13B, TBX20, LEFTY2, HOXB6, LMX1B, TDRD7, MKKS, ASCL1,
SEMA3C, ACVRL1, NEK8, SMAD6, MEIS2, ARL6, COBL, FOXC2, HOXD3, NBL1, PLXNA2, NKX2-5, HOXC4, WNT5A, SMAD2, TBX3, HES1, SIX2, NRP1, HEYL, MDFI, CXXC4, BMP4, SKI, TTC8,
MICAL2, NOG, RIPPLY1, TLL2, ITGAM, DNAAF19, PPP2R3A, NODAL, CCDC40, FGF8, PBX3, WT1, BBS7, HOXD8, FOXH1, NCLN, PITX2, TMEM107, TDRD6

GO term: pattern specification process
Any developmental process that results in the creation of defined areas or spaces within an organism to which cells respond and eventually are instructed to differentiate.
Identifier: GO:0007389
Parent terms: is a multicellular organismal process; part of multicellular organism development
Child terms with annotated genes: regionalization (236); segment specification (11); axis specification (66); specification of symmetry (90); embryonic pattern specification (52); cell fate commitment involved in pattern specification (3); neural plate pattern specification (5); specification of axis polarity (2); pattern specification involved in metanephros development (4)
